Organism: Homo sapiens
Source: Harmonizome dataset DisGeNET Gene-Disease Associations
Set type: disease
Association: gene-disease associations curated from genetic association studies
Measurement: genetic association by data aggregation from genome-wide association and other genetic association studies

Genes (34):
- ZNF469 (zinc finger protein 469)
- AHI1 (Abelson helper integration site 1)
- CLDN7 (claudin 7)
- NR4A3 (nuclear receptor subfamily 4 group A member 3)
- RENBP (renin binding protein)
- FBN1 (fibrillin 1)
- CCDC88A (coiled-coil and HOOK domain protein 88A)
- RTN2 (reticulon 2)
- PAK3 (p21 (RAC1) activated kinase 3)
- SH2D3A (SH2 domain containing 3A)
- ABO (ABO, alpha 1-3-N-acetylgalactosaminyltransferase and alpha 1-3-galactosyltransferase)
- PRSS57 (serine protease 57)
- FOXC1 (forkhead box C1)
- ACE (angiotensin I converting enzyme)
- ABCC6 (ATP binding cassette subfamily C member 6)
- SARS1 (seryl-tRNA synthetase 1)
- CHN1 (chimerin 1)
- SARS2 (seryl-tRNA synthetase 2, mitochondrial)
- MRC1 (mannose receptor C-type 1)
- IL1B (interleukin 1 beta)
- BCS1L (BCS1 ubiquinol-cytochrome c reductase complex chaperone)
- KIAA1217 (KIAA1217)
- FLVCR2 (FLVCR choline and putative heme transporter 2)
- FUT2 (fucosyltransferase 2 (H blood group))
- CBLIF (cobalamin binding intrinsic factor)
- TFF3 (trefoil factor 3)
- PER2 (period circadian regulator 2)
- SPECC1 (sperm antigen with calponin homology and coiled-coil domains 1)
- CLDN1 (claudin 1)
- NCKIPSD (NCK interacting protein with SH3 domain)
- MPEG1 (macrophage expressed 1)
- BCAR3 (BCAR3 adaptor protein, NSP family member)
- RGN (regucalcin)
- SKI (SKI proto-oncogene)

Gene list: Acute Gastroenteritis
Link: https://www.disgenet.org/browser/0/1/0/C0267446
